# Gm14325

Organism: Mus musculus
Source: miEAA, miRTarBase mature

microRNAs (4):
mmu-miR-150-5p, mmu-miR-540-3p, mmu-miR-344f-3p, mmu-miR-5127
